Curated Gene Ontology annotations of one organism
Evidence codes: ISS sequence or structural similarity

cytoplasm (cellular component, GO:0005737)
- fpr (Flavodoxin/ferredoxin--NADP reductase): located in, ISS
- rne (Putative ribonuclease E): located in, ISS
- pheA (Bifunctional chorismate mutase/prephenate dehydratase): located in, ISS
- fabB (3-oxoacyl-[acyl-carrier-protein] synthase 1): located in, ISS
- bbp_171 (Alkyl hydroperoxide reductase C): located in, ISS
- leuA (Putative 2-isopropylmalate synthase): located in, ISS
- hemW (Putative heme chaperone HemW-like protein): located in, ISS
- dnaN (Beta sliding clamp): located in, ISS
- rluD (Ribosomal large subunit pseudouridine synthase D): located in, ISS
- suhB (Nus factor SuhB): located in, ISS

outer membrane-bounded periplasmic space (cellular component, GO:0030288)
- htrA (Probable periplasmic serine endoprotease DegP-like): located in, ISS

plasma membrane (cellular component, GO:0005886)
- rne: located in, ISS
- mtlA (PTS system mannitol-specific EIICBA component): located in, ISS
- apbE (FAD:protein FMN transferase): located in, ISS
- bbp_550 (Ancillary SecYEG translocon subunit): located in, ISS
- yajC (Sec translocon accessory complex subunit YajC): located in, ISS
- ppiD (Putative chaperone PpiD): located in, ISS

(S)-2-(5-amino-1-(5-phospho-D-ribosyl)imidazole-4-carboxamido) succinate lyase (fumarate-forming) activity (molecular function, GO:0070626)
- purB (Adenylosuccinate lyase): enables, ISS

2-isopropylmalate synthase activity (molecular function, GO:0003852)
- leuA: enables, ISS

23S rRNA pseudouridine(1911/1915/1917) synthase activity (molecular function, GO:0160140)
- rluD: enables, ISS

3-oxoacyl-[acyl-carrier-protein] synthase activity (molecular function, GO:0004315)
- fabB: enables, ISS

5'-3' DNA helicase activity (molecular function, GO:0043139)
- dnaB (Replicative DNA helicase DnaB): enables, ISS

5'-deoxyribose-5-phosphate lyase activity (molecular function, GO:0051575)
- sbcB (Exodeoxyribonuclease I): enables, ISS

ATP hydrolysis activity (molecular function, GO:0016887)
- dnaB: enables, ISS
- dnaC (Replicative helicase loader DnaC): enables, ISS

N6-(1,2-dicarboxyethyl)AMP AMP-lyase (fumarate-forming) activity (molecular function, GO:0004018)
- purB: enables, ISS

NAD binding (molecular function, GO:0051287)
- gapA (Glyceraldehyde-3-phosphate dehydrogenase): enables, ISS

NAD+ binding (molecular function, GO:0070403)
- thrA (Bifunctional aspartokinase/homoserine dehydrogenase): enables, ISS

NADH-dependent peroxiredoxin activity (molecular function, GO:0102039)
- bbp_171: enables, ISS

aspartate kinase activity (molecular function, GO:0004072)
- thrA: enables, ISS

chorismate mutase activity (molecular function, GO:0004106)
- pheA: enables, ISS

cytochrome bo3 ubiquinol oxidase activity (molecular function, GO:0009486)
- cyoB (Cytochrome bo(3) ubiquinol oxidase subunit 1): enables, ISS

dihydrofolate synthase activity (molecular function, GO:0008841)
- folC (Dihydrofolate synthase/folylpolyglutamate synthase): enables, ISS

dihydrolipoyllysine-residue succinyltransferase activity (molecular function, GO:0004149)
- sucB (Dihydrolipoyllysine-residue succinyltransferase component of 2-oxoglutarate dehydrogenase complex): enables, ISS

enoyl-[acyl-carrier-protein] reductase (NADH) activity (molecular function, GO:0004318)
- fabI (Enoyl-[acyl-carrier-protein] reductase [NADH] FabI): enables, ISS

ferredoxin-NADP+ reductase activity (molecular function, GO:0004324)
- fpr: enables, ISS

flavin transferase activity (molecular function, GO:7770036)
- apbE: enables, ISS

glyceraldehyde-3-phosphate dehydrogenase (NAD+) (phosphorylating) activity (molecular function, GO:0004365)
- gapA: enables, ISS

homoserine dehydrogenase activity (molecular function, GO:0004412)
- thrA: enables, ISS

identical protein binding (molecular function, GO:0042802)
- fabI: enables, ISS

inositol monophosphate phosphatase activity (molecular function, GO:0052834)
- suhB: enables, ISS

magnesium ion binding (molecular function, GO:0000287)
- sbcB: enables, ISS

methylenetetrahydrofolate reductase (NADH) activity (molecular function, GO:0106312)
- metF (5,10-methylenetetrahydrofolate reductase): enables, ISS

oxoglutarate dehydrogenase (succinyl-transferring) activity (molecular function, GO:0004591)
- sucA (Oxoglutarate dehydrogenase): enables, ISS

peptidoglycan glycosyltransferase activity (molecular function, GO:0008955)
- mrcB (Penicillin-binding protein 1B): enables, ISS

phosphoenolpyruvate-protein phosphotransferase activity (molecular function, GO:0008965)
- ptsI (Phosphoenolpyruvate-protein phosphotransferase): enables, ISS

phosphogluconate dehydrogenase (decarboxylating) activity (molecular function, GO:0004616)
- gnd (6-phosphogluconate dehydrogenase, decarboxylating): enables, ISS

prephenate dehydratase activity (molecular function, GO:0004664)
- pheA: enables, ISS

serine-type D-Ala-D-Ala carboxypeptidase activity (molecular function, GO:0009002)
- mrcB: enables, ISS

serine-type endopeptidase activity (molecular function, GO:0004252)
- htrA: enables, ISS

single-stranded DNA 3'-5' DNA exonuclease activity (molecular function, GO:0008310)
- sbcB: enables, ISS

single-stranded DNA binding (molecular function, GO:0003697)
- sbcB: enables, ISS

tetrahydrofolylpolyglutamate synthase activity (molecular function, GO:0004326)
- folC: enables, ISS

transaldolase activity (molecular function, GO:0004801)
- tal (Transaldolase): enables, ISS

DNA catabolic process (biological process, GO:0006308)
- sbcB: involved in, ISS

L-lysine biosynthetic process (biological process, GO:0009085)
- thrA: involved in, ISS

L-methionine biosynthetic process (biological process, GO:0071265)
- thrA: involved in, ISS

L-threonine biosynthetic process (biological process, GO:0009088)
- thrA: involved in, ISS

biotin biosynthetic process (biological process, GO:0009102)
- fabI: involved in, ISS

fatty acid elongation (biological process, GO:0030497)
- fabI: involved in, ISS

pentose-phosphate shunt (biological process, GO:0006098)
- gnd: involved in, ISS

Organism: Buchnera aphidicola str. Bp (Baizongia pistaciae)
